Organism: Aspergillus nidulans FGSC A4
Source: Gene Ontology annotations
Aspect: biological process
Evidence codes: IEA electronic annotation

Genes annotated directly (3):
- ANIA_01074: involved in, IEA
- ANIA_01198: involved in, IEA
- ANIA_10901: involved in, IEA

GO term: glycine catabolic process
The chemical reactions and pathways resulting in the breakdown of glycine.
Identifier: GO:0006546
Synonyms: glycine breakdown; glycine catabolism; glycine degradation
Parent terms: is a glycine metabolic process; is a amino acid catabolic process; is a proteinogenic amino acid catabolic process
Child terms with annotated genes: glycine decarboxylation via glycine cleavage system (3)
